disulfide oxidoreductase activity (GO:0015036)
Caenorhabditis elegans, WormEnrichr library GO Molecular Function AutoRIF

Set type: genes linked to the term through PubMed papers that mention both

Genes (9):
- C14E2.4 (Fe2OG dioxygenase domain-containing protein)
- ced-9 (Apoptosis regulator ced-9)
- dhrs-4 (Dehydrogenase/reductase SDR family member 4)
- dpy-18 (Prolyl 4-hydroxylase subunit alpha-1)
- pdi-2 (Protein disulfide-isomerase 2)
- pdi-3 (Protein disulfide-isomerase)
- phy-2 (Prolyl 4-hydroxylase subunit alpha-2)
- phy-3 (Fe2OG dioxygenase domain-containing protein)
- phy-4 (Fe2OG dioxygenase domain-containing protein)
